FGF4
Homo sapiens, Harmonizome dataset Pathway Commons Protein-Protein Interactions

fibroblast growth factor 4. The protein encoded by this gene is a member of the fibroblast growth factor (FGF) family. FGF family members possess broad mitogenic and cell survival activities and are involved in a variety of biological processes including embryonic development, cell growth, morphogenesis, tissue repair, tumor growth and invasion. This gene was identified by its oncogenic transforming activity. This gene and FGF3, another oncogenic growth factor, are located closely on chromosome 11. Co-amplification of both genes was found in various kinds of human tumors. Studies on the mouse homolog suggested a function in bone morphogenesis and limb development through the sonic hedgehog (SHH) signaling pathway. [provided by RefSeq, Jul 2008] (NCBI Entrez Gene Database, 2249)

Link: http://www.ncbi.nlm.nih.gov/gene/2249
Set type: interacting protein
Association: protein-protein associations from low-throughput or high-throughput protein-protein interaction data
Measurement: association by data aggregation

Genes (149):
PIK3R5, ZMYM2, EREG, IGKV4-1, WASF3, LCK, LAT, GNB1, CYFIP2, PLCG1, FCGR2A, IGLC2, FCGR3A, PIP5K1A, TEC, FGF19, TRAT1, ERBB2, PIP5K1B, FGFR1, IGHG2, NRG1, VAV2, BTC, HLA-E,
PIK3CB, TREM2, GNG10, PDGFB, BRK1, GNG2, FRS2, GNB4, IGLC3, VEGFA, KLRK1, HSP90AA1, CEP43, VAV1, SH2D2A, TXK, SYK, B2M, IRS1, CNTRL, AXL, IGHG3, BTK, GAB2, AKT2,
GNG4, EGF, CD247, CDC37, KIT, LRRFIP1, ERBB3, PIK3R1, GAB1, LCP2, KITLG, IRS2, ERBB4, KLB, IGLC1, NRG2, HRAS, GNG11, GNGT2, MAPK3, VAV3, NRP1, TYROBP, PIP5K1C, NRG4,
GNGT1, SRC, SOS1, SOX2, KLRD1, KRAS, PIK3R6, GNG3, GNB5, RAC1, LAT2, WASF2, PIK3R3, IGKC, TRIM24, ABI2, FGFR4, GRB2, FRS3, PTPN11, FGFR3, IGLC6, PDPK1, NRG3, PIK3CA,
NCKAP1, KDR, PDGFRB, GNG5, MYO18A, GNG12, FGFR1OP2, KL, FYN, AKT1, CUX1, CD28, GNB2, PDGFRA, HBEGF, WASF1, GNG8, ITK, AKT3, PIK3CD, PIK3R2, IGHG4, CD86, PIK3CG, PIK3AP1,
GNG7, CD19, BAIAP2, CD80, MAPK1, IGHG1, KLRC2, FCGR1A, EGFR, FGFR2, ABI1, POU2F1, PDGFA, BCR, CD3G, GNG13, GNB3, CPSF6, NRAS, SHC1, PLCG2, RHOA, GRAP2, IGKV1-5
